# negative regulation of astrocyte differentiation (GO:0048712)

Organism: Rattus norvegicus
Source: miEAA, GO Annotations indirect mature

microRNAs (3):
rno-let-7d-3p, rno-miR-132-3p, rno-miR-34a-5p
